GO term: (2S)-2-aminobutanoate:2-oxoglutarate transaminase activity
Species: Macaca mulatta
Database: Gene Ontology annotations
Description: Catalysis of the reaction: (2S)-2-aminobutanoate + 2-oxoglutarate = 2-oxobutanoate + L-glutamate.
Identifier: GO:0120554
Synonyms: 2-aminobutanoate transaminase activity
Parent terms: is a transaminase activity
Aspect: molecular function
Evidence codes: IEA electronic annotation

Genes annotated directly (1):
- GOT1 (glutamic-oxaloacetic transaminase 1): enables, IEA
